Organism: Homo sapiens
Source: Probes & Drugs

Targets (6):
- ALDH1A1 (aldehyde dehydrogenase 1 family member A1): biochemical pActivity 4.4
- KDM4E (lysine demethylase 4E): biochemical pActivity 5.5
- KMT2A (lysine methyltransferase 2A): biochemical pActivity 4.45
- LMNA (lamin A/C): biochemical pActivity 5.2
- MEN1 (menin 1): biochemical pActivity 4.45
- RORC (RAR related orphan receptor C): biochemical pActivity 5.6

Compound: PD227513
